Organism: Homo sapiens
Source: singleCellBase
Tissue: Lung

Markers, PMID 30554520 (6):
MARCKS MMP9 CHI3L1 IL1RN PLA2G7 SPP1

Cell type: Fibrosis, Lung
Papers: Single-Cell Transcriptomic Analysis of Human Lung Provides Insights into the Pathobiology of Pulmonary Fibrosis
